Prototheca wickerhamii: curated Gene Ontology annotations
Source: UniProt-GOA
Evidence codes: ISS sequence or structural similarity

mitochondrial inner membrane (cellular component, GO:0005743)
- COX1 (Cytochrome c oxidase subunit 1): located in, ISS
- COX3 (Cytochrome c oxidase subunit 3): located in, ISS

mitochondrial small ribosomal subunit (cellular component, GO:0005763)
- RPS11 (Small ribosomal subunit protein uS11m): part of, ISS

cytochrome-c oxidase activity (molecular function, GO:0004129)
- COX1: enables, ISS
- COX3: enables, ISS
